Organism: Homo sapiens
Source: ChEA3 tissue library, lung
Content: genes co-expressed with the factor in samples of this tissue

Co-expressed genes (300):
OR2A3P, RP11-430G17.1, NEPNP, LEMD1, RPS15AP34, PHYHIPL, RP11-57A24.2, RP11-162G10.1, SERPINB8P1, VN1R21P, MTND4LP22, MUC6, ONECUT3, SLC6A19, FUT9, C9orf152, SLC28A3, GPER1, PIGZ, PRSS2, RP11-713H12.2, F5, TMEM38A, MTRNR2L3, REG3A,
A4GNT, CDY4P, SLC38A11, RP11-390F4.2, RP11-142L1.3, AC021106.1, RP11-15H20.2, CCKAR, TOX3, RP11-374I15.1, SP5, CTD-2339M3.1, MTND5P30, LGR5, SERPINA4, TFF1, NPC1L1, CAPN6, RP11-810P12.1, BACE2, SHISA6, UNC5CL, RP11-451F14.1, RPEP1, CTD-2302A16.2,
RP11-452N17.1, RPL32P29, HMGB3P9, AP000350.8, OCLM, PAQR8, FOXP4, MIA-RAB4B, RP11-1035H13.3, LGI2, ARSDP1, MTCO3P40, SIM2, RPS3AP43, FGF16, RAB25, TMEM238L, MTCO3P44, CIR1P2, RP11-692N5.2, GPT2, AC021876.4, PTPRN2, VN2R17P, HID1,
MTND1P16, TRIM24, GFRA3, CFC1, PRSS3P2, RP11-648L3.1, RP11-641D5.1, BCL2L14, PRSS1, TACR3, RP11-350D23.4, GHRL, BAHCC1, CTD-2576F9.1, BNIP3P42, PRDM16, RP11-57C19.6, AC098826.4, MTRNR2L10, PEG3, RP1-28C20.1, ZDHHC9, RPL31, NACC1, ZIM2,
COLGALT2, BLNK, AGTR1, AC073150.6, NELL1, DGCR6, RP11-374M1.10, RP11-1033H12.3, C1QL2, HS3ST5, GJB1, NR0B2, SYT2, TM4SF5, OR7E7P, MTND4P24, RP11-169K16.8, GATA6, ODAM, RNF183, AC073610.5, TESC, CTSE, GCNT1, SMIM24,
POLR1D, MIA3, PARP4P2, RFX7, SLIT1, RP11-550A18.1, ZMYM3, GKN1, ENPP7P11, TMPRSS5, DLGAP1, MANSC1, CA9, CTB-63M22.1, RDH12, MTCO3P22, NUDT4, MUC3A, SLC10A2, SOX9, TAS2R6P, CEACAM1, STARD10, SEL1L3, RP11-1275J23.3,
AP000322.53, CH507-396I9.3, RP11-200A13.2, TET1, COXFA4L2, SALL2, RP11-1396O13.2, SLC5A2, SGPP2, CLDN2, RP11-632C17__A.1, RP11-382N13.4, NOL4L, ERP29, SCAF4, NR2F2, ST6GALNAC1, RP11-379F4.1, RHOXF1, H1-1, ITIH2, ARFGEF3, RUFY4, SCUBE2, PRSS3P5,
PPDPF, CD207, NCOA6, RAB40B, SLC2A3P1, RP11-111F5.1, ATP1B1, RP11-379B18.1, MEGF11, MTND4P12, RARS1P1, SLC26A9, TRIM51CP, PRRC1, GALNT3, AC008074.5, ADAM20, RP11-336N8.1, EEF1A1P20, RP11-1G11.2, ISCA1P3, RP11-757F18.3, RP4-738P15.4, VN1R92P, SMPDL3B,
KIAA1217, TPT1P5, ALDOB, SLC6A8, RP11-561N12.6, RP11-38C17.1, EPB41, GPR160, LIPM, ARL6IP1P3, CCDC6, LGMNP1, IRF2BP2, TFF2, SRMP2, CD1A, SETD5, SERPINA3, PLEKHH1, RPLP2, PIGR, MTCO3P29, FGF20, CD2AP, LRRC31,
ARHGAP8, CLDN18, RPL36AP29, SEC24A, EPS8L3, PATL1, SERPINA5, FOXA3, AC079781.7, SLC25A23, MUC1, GORASP2, BMP4, CCL25, MAML3, RP11-255H23.2, C1GALT1, CTD-2021A8.3, HNF1B, PLA2G2A, KDM5B, TPT1P11, DNAJC21, SLC44A3, CENPVL1,
RP11-141O19.1, SORD2P, RPL37A, RPS15A, RP1-37E16.12, RP11-925D8.1, KLF3, TCP11X1, SH3YL1, PPM1H, RP11-382A20.1, IGLV1-50, CYSTM1, RPS20P5, VN1R48P, PLAGL2, PIK3C2A, DPPA5P4, ATP9A, VGLL4, ZNRF3, PPP2R2DP1, SLC44A4, BCORL1, DASS-397D15.4,
UGT2B27P, NUTM2HP, ELAPOR1, AC016292.3, RPS13, SLC17A9, CREB3L2, AKR7A3, VSIG1, RP11-1006G14.3, PLET1, EP300, CTC-338M12.13, PHB1P2, MYL6P4, GATM, AL034550.1, SYT13, PRR36, FAM117B, AC092570.3, GFPT1, RALGPS1, PIK3C2G, MORF4L1P5

Transcription factor: SOX14 (SRY-box transcription factor 14)
